Gene set: rbm5
Species: Homo sapiens
Database: Harmonizome dataset GeneRIF Biological Term Annotations
Description: RNA binding motif protein 5. This gene is a candidate tumor suppressor gene which encodes a nuclear RNA binding protein that is a component of the spliceosome A complex. The encoded protein plays a role in the induction of cell cycle arrest and apoptosis through pre-mRNA splicing of multiple target genes including the tumor suppressor protein p53. This gene is located within the tumor suppressor region 3p21.3, and may play a role in the inhibition of tumor transformation and progression of several malignancies including lung cancer. [provided by RefSeq, Oct 2011] (NCBI Entrez Gene Database, 10181)
Set type: biological term
Association: gene-biological term associations from literature-supported statements describing functions of genes
Measurement: association by literature curation

Genes (11):
U2AF2, TP53, RBM10, DHX15, EGFR, RBM6, CASP2, FAS, AICDA, RBM5, KRAS
